microRNA set: Signaling by NOTCH4
Species: Homo sapiens
Database: miEAA, miRPathDB Reactome mature

microRNAs (16):
hsa-miR-100-5p, hsa-miR-186-5p, hsa-miR-2681-5p, hsa-miR-324-5p, hsa-miR-331-3p, hsa-miR-3605-3p, hsa-miR-378a-3p, hsa-miR-381-5p, hsa-miR-451a, hsa-miR-493-3p, hsa-miR-615-3p, hsa-miR-651-3p, hsa-miR-653-5p, hsa-miR-9-3p, hsa-miR-92a-1-5p, hsa-miR-92a-3p
